Organism: Gallus gallus
Source: Gene Ontology annotations
Aspect: biological process
Evidence codes: IEA electronic annotation

Genes annotated directly (1):
- GJA5 (gap junction protein alpha 5): involved in, IEA

Further genes annotated to more specific terms (10):
- ADAMTS19 (ADAM metallopeptidase with thrombospondin type 1 motif, 19)
- ZFPM1 (zinc finger protein, FOG family member 1)
- DCHS1 (dachsous cadherin-related 1)
- A0A8V0XY91
- BMPR2 (bone morphogenetic protein receptor type 2)
- NOTCH1 (notch 1)
- TWIST1 (twist family bHLH transcription factor 1)
- ATVR1 (serine/threonine-protein kinase receptor)
- SMAD6 (SMAD family member 6)
- BMPR1A (bone morphogenetic protein receptor type 1A)

GO term: mitral valve development
The progression of the mitral valve over time, from its formation to the mature structure.
Identifier: GO:0003174
Parent terms: is a atrioventricular valve development
Child terms with annotated genes: mitral valve morphogenesis (10)
